UDP-N-acetylglucosamine transmembrane transport (GO:1990569)
Mus musculus, miEAA, GO Annotations indirect mature

microRNAs (7):
- mmu-miR-19b-3p
- mmu-miR-669f-3p
- mmu-miR-466l-3p
- mmu-miR-381-3p
- mmu-miR-434-3p
- mmu-miR-539-3p
- mmu-miR-338-5p
